Organism: Mus musculus
Source: miEAA, GO Annotations indirect mature

microRNAs (37):
mmu-miR-466p-3p, mmu-miR-410-3p, mmu-miR-763, mmu-miR-466e-3p, mmu-miR-344e-3p, mmu-miR-362-3p, mmu-miR-374c-5p, mmu-miR-344d-3p, mmu-miR-1b-5p, mmu-miR-429-3p, mmu-miR-200c-3p, mmu-miR-466d-3p, mmu-miR-466i-3p, mmu-miR-466o-3p, mmu-miR-5101, mmu-miR-467g, mmu-miR-30e-5p, mmu-miR-215-5p, mmu-miR-590-3p, mmu-miR-192-5p, mmu-miR-466f-3p, mmu-miR-374b-5p, mmu-miR-466m-3p, mmu-miR-129-5p, mmu-miR-297b-3p,
mmu-miR-467f, mmu-miR-669f-3p, mmu-miR-122-5p, mmu-miR-124-3p, mmu-miR-466l-3p, mmu-miR-466a-3p, mmu-miR-1839-3p, mmu-miR-200b-3p, mmu-miR-466c-3p, mmu-miR-466b-3p, mmu-miR-329-3p, mmu-miR-369-3p

microRNA set: negative regulation of DNA recombination (GO:0045910)
